Gene set: LINC00524
Species: Homo sapiens
Database: Enrichr library lncHUB lncRNA Co-Expression
Set type: genes whose expression correlates most with the named gene across public RNA-seq samples
Resource: https://amp.pharm.mssm.edu/lnchub/

Genes (100):
ADCK5 AMBN AURKAIP1 BCL7C BMP4 BOLA2 BOLA2-SMG1P6 BOLA2B BRMS1 C11orf98 C19orf33 CAPN12 CBLC CCDC107 CCDC85B CDA CHMP4A CLTB COMTD1 DEFB133 DKK1 DNLZ DTX2 ERCC2 EXOSC4
FAM174C FBXL6 FOXA3 FOXL1 GALR2 GEMIN7 GFUS GMPPA GSDMD GUK1 GZMB HBQ1 HSPB9 IL15RA JOSD2 JPT1 KLC3 LAMTOR2 LBHD1 LGALS7 LGALS7B LSMEM2 LSR MCTS1 MPST
MRPL11 MRPL23 MRPL27 MRPL52 MST1R MYDGF NAA10 NAPRT NCLN NDUFS6 NOP10 NOSIP NT5C NTMT1 NUDT22 PLEK2 POLD4 PPP1R14B PSMC1 PSME2 PSMG3 PUSL1 R3HDM4 RAD9A RASSF7
RCE1 RHOD S100A10 SAC3D1 SDF2L1 SH2D3A SHB SLIRP SUN3 TEN1 TGFBR3L TIMM10 TMEM265 TMEM92 TMSB10 TRADD TSPO TST TUBA4A UBALD2 UCHL3 UQCC3 VASP YIF1A ZNF593
